Set: Morphine Dependence
Species: Homo sapiens
Database: Harmonizome dataset DisGeNET Gene-Disease Associations
Description: An opiate dependence that involves the continued use of morphine despite despite problems related to use of the substance. (Human Disease Ontology, DOID_2560)
Link: https://www.disgenet.org/browser/0/1/0/C0026552
Set type: disease
Association: gene-disease associations curated from genetic association studies
Measurement: genetic association by data aggregation from genome-wide association and other genetic association studies

Genes (41):
- AQP4 (aquaporin 4)
- ARL6IP5 (ARF like GTPase 6 interacting protein 5)
- BAX (BCL2 associated X, apoptosis regulator)
- BCL2 (BCL2 apoptosis regulator)
- BDNF (brain derived neurotrophic factor)
- CARTPT (CART prepropeptide)
- CCK (cholecystokinin)
- CCKBR (cholecystokinin B receptor)
- CCL28 (C-C motif chemokine ligand 28)
- CLOCK (clock circadian regulator)
- CREB1 (cAMP responsive element binding protein 1)
- DNMT3A (DNA methyltransferase 3 alpha)
- DRD2 (dopamine receptor D2)
- FADD (Fas associated via death domain)
- FGFR3 (fibroblast growth factor receptor 3)
- GRIA1 (glutamate ionotropic receptor AMPA type subunit 1)
- GRIN2A (glutamate ionotropic receptor NMDA type subunit 2A)
- GRIN2B (glutamate ionotropic receptor NMDA type subunit 2B)
- HCRT (hypocretin neuropeptide precursor)
- HCRTR1 (hypocretin receptor 1)
- MDH2 (malate dehydrogenase 2)
- MMP9 (matrix metallopeptidase 9)
- NOS1 (nitric oxide synthase 1)
- NPS (neuropeptide S)
- NPSR1 (neuropeptide S receptor 1)
- NR3C1 (nuclear receptor subfamily 3 group C member 1)
- NR4A2 (nuclear receptor subfamily 4 group A member 2)
- OPRL1 (opioid related nociceptin receptor 1)
- OPRM1 (opioid receptor mu 1)
- PIK3CA (phosphatidylinositol-4,5-bisphosphate 3-kinase catalytic subunit alpha)
- PIK3CB (phosphatidylinositol-4,5-bisphosphate 3-kinase catalytic subunit beta)
- PIK3CD (phosphatidylinositol-4,5-bisphosphate 3-kinase catalytic subunit delta)
- PIK3CG (phosphatidylinositol-4,5-bisphosphate 3-kinase catalytic subunit gamma)
- PITX3 (paired like homeodomain 3)
- SLC1A1 (solute carrier family 1 member 1)
- SLC1A2 (solute carrier family 1 member 2)
- TH (tyrosine hydroxylase)
- TLR4 (toll like receptor 4)
- TRPV1 (transient receptor potential cation channel subfamily V member 1)
- TXN (thioredoxin)
- ZCRB1 (zinc finger CCHC-type and RNA binding motif containing 1)
